Organism: Mus musculus
Source: MSigDB 2026.2.Mm, GO biological process

Members (49):
Irgm1 Cd55b Il15 Cd44 Btla Syk Il18 Il23a Dock2 Blm Cd274 Elf4 Zbtb7b Mapk8ip1 Twsg1 Tarm1 Slc4a2 Il12a Rasal3 Cd81 Tyk2 Ptpn22 Cblb Cd24a Ccr2
Il12rb2 Myc Cd28 Cd80 Il12rb1 Cd244a Ripk2 Cd55 Xcl1 Zap70 Arg2 Lilrb4a Jak2 Cd3e Tgfbr2 Vsir Tnfrsf14 Lgals9 Sh3rf1 Tnfsf4 Irf1 Il12b Itch Ptprc

Set: GOBP_ALPHA_BETA_T_CELL_PROLIFERATION
alpha-beta T cell proliferation
Exact source: GO:0046633
